Gap junction alpha-8 protein (Cx50)
Therapeutic Target Database, literature-reported target

Gene: GJA8
Synonyms: Lens fiber protein MP70; GJA8; Cx50; Connexin50
Class: Gap junction-forming connexin
Function: One gap junction consists of a cluster of closely packed pairs of transmembrane channels, the connexons, through which materials of low MW diffuse from one cell to a neighboring cell.

Drugs by highest clinical status
Investigative: PQ-1 (modulator); octanol (inhibitor)
